# VEGF-activated neuropilin signaling pathway

Organism: Rattus norvegicus
Source: Gene Ontology annotations
Aspect: biological process
Evidence codes: IEA electronic annotation; ISO sequence orthology

The series of molecular signals initiated by vascular endothelial growth factor (VEGF) binding to a neuropilin protein on the surface of a target cell, and ending with the regulation of a downstream cellular process, e.g. transcription.

Genes annotated directly (2):
- Vegfa (vascular endothelial growth factor A): involved in, ISO
- Nrp1 (neuropilin 1): involved in, IEA; ISO

Identifier: GO:0038190
Synonyms: vascular endothelial growth factor-activated neuropilin signaling pathway; VEGF-Npn-1 signaling
Parent terms: is a vascular endothelial growth factor signaling pathway; is a neuropilin signaling pathway
